pontocerebellar hypoplasia type 5
Caenorhabditis elegans, Alliance of Genome Resources disease annotations

A pontocerebellar hypoplasia that is characterized by severe olivopontocerebellar hypoplasia and degeneration leading to early lethality, has material basis in autosomal recessive inheritance of mutation in the TSEN54 gene.

Identifier: DOID:0060274
Synonyms: fetal-onset olivopontocerebellar hypoplasia; PCH5
Parent terms: is a pontocerebellar hypoplasia
Evidence codes: IEA electronic annotation

Associated genes (1):
- tsen-54 (tRNA-splicing endonuclease subunit Sen54 N-terminal domain-containing protein): implicated via orthology, IEA based on TSEN54 (Hsa)
